# chloride transmembrane transporter activity (GO:0015108)

Organism: Danio rerio
Source: FishEnrichr library GO Molecular Function 2018
Set type: genes annotated to a Gene Ontology molecular function

Genes (36):
- best1 (bestrophin 1)
- best2 (bestrophin 2)
- best4 (bestrophin 4)
- clcc1 (chloride channel CLIC like 1)
- clcn2a (chloride voltage-gated channel 2a)
- clcn2b (chloride voltage-gated channel 2b)
- clic1 (CLIC family member 1)
- clic2 (CLIC family member 2)
- clic3 (CLIC family member 3)
- clic4 (CLIC family member 4)
- clic5a (CLIC family member 5a)
- gabra1 (gamma-aminobutyric acid type A receptor subunit alpha1)
- gabra2a (gamma-aminobutyric acid type A receptor subunit alpha2a)
- gabra3 (gamma-aminobutyric acid type A receptor subunit alpha3)
- gabra4 (gamma-aminobutyric acid type A receptor subunit alpha4)
- gabra5 (gamma-aminobutyric acid type A receptor subunit alpha5)
- gabra6a (gamma-aminobutyric acid type A receptor subunit alpha6a)
- gabra6b (gamma-aminobutyric acid type A receptor subunit alpha6b)
- gabrg1 (gamma-aminobutyric acid type A receptor subunit gamma1)
- gabrg2 (gamma-aminobutyric acid type A receptor subunit gamma2)
- glra1 (glycine receptor, alpha 1)
- glra2 (glycine receptor, alpha 2)
- glra3 (glycine receptor, alpha 3)
- glra4a (glycine receptor, alpha 4a)
- glra4b (glycine receptor, alpha 4b)
- glrba (glycine receptor, beta a)
- glrbb (glycine receptor, beta b)
- si:ch211-117c9
- slc26a1 (solute carrier family 26 member 1)
- slc26a10 (solute carrier family 26 member 10)
- slc26a2 (solute carrier family 26 member 2)
- slc26a3.1 (solute carrier family 26 member 3)
- slc26a4 (solute carrier family 26 member 4)
- slc26a5 (solute carrier family 26 member 5)
- slc26a6.1 (solute carrier family 26 member 6, tandem duplicate 1)
- slc26a6l1 (solute carrier family 26 member 6, like 1)
